Organism: Homo sapiens
Source: Probes & Drugs

Targets (21):
- ALB (albumin): biochemical pActivity 4.16
- GABRA1 (gamma-aminobutyric acid type A receptor subunit alpha1): biochemical pActivity 6.46
- GABRA2 (gamma-aminobutyric acid type A receptor subunit alpha2): positive allosteric modulator; drug target
- GABRA3 (gamma-aminobutyric acid type A receptor subunit alpha3): positive allosteric modulator; drug target
- GABRA4 (gamma-aminobutyric acid type A receptor subunit alpha4): positive allosteric modulator; drug target
- GABRA5 (gamma-aminobutyric acid type A receptor subunit alpha5): positive allosteric modulator; drug target
- GABRA6 (gamma-aminobutyric acid type A receptor subunit alpha6): positive allosteric modulator; drug target
- GABRB1 (gamma-aminobutyric acid type A receptor subunit beta1): positive allosteric modulator; drug target
- GABRB2 (gamma-aminobutyric acid type A receptor subunit beta2): positive allosteric modulator; drug target
- GABRB3 (gamma-aminobutyric acid type A receptor subunit beta3): positive allosteric modulator; drug target
- GABRD (gamma-aminobutyric acid type A receptor subunit delta): positive allosteric modulator; drug target
- GABRE (gamma-aminobutyric acid type A receptor subunit epsilon): positive allosteric modulator; drug target
- GABRG1 (gamma-aminobutyric acid type A receptor subunit gamma1): positive allosteric modulator; drug target
- GABRG2 (gamma-aminobutyric acid type A receptor subunit gamma2): positive allosteric modulator; drug target
- GABRG3 (gamma-aminobutyric acid type A receptor subunit gamma3): positive allosteric modulator; drug target
- GABRP (gamma-aminobutyric acid type A receptor subunit pi): positive allosteric modulator; drug target
- GABRQ (gamma-aminobutyric acid type A receptor subunit theta): positive allosteric modulator; drug target
- KMT2A (lysine methyltransferase 2A): biochemical pActivity 4.4
- LMNA (lamin A/C): biochemical pActivity 6.35
- MEN1 (menin 1): biochemical pActivity 4.4
- TSPO (translocator protein): agonist

Compound: OXAZEPAM
